GO term: aspartic endopeptidase activity, intramembrane cleaving
Species: Sus scrofa
Database: Gene Ontology annotations
Description: Catalysis of the hydrolysis of nonterminal peptide bonds in a polypeptide chain, occurring within a membrane.
Identifier: GO:0042500
Parent terms: is a aspartic-type endopeptidase activity
Aspect: molecular function
Evidence codes: IBA biological aspect of ancestor; IEA electronic annotation; ISS sequence or structural similarity

Genes annotated directly (2):
- PSEN2 (presenilin 2): enables, IEA; ISS; IBA
- NCSTN (nicastrin): contributes to, IEA

Genes annotated directly: enables, IEA; IBA (6):
- PSEN1 (presenilin 1)
- SPPL2B (signal peptide peptidase like 2B)
- SPPL2C (signal peptide peptidase like 2C)
- SPPL2A (signal peptide peptidase like 2A)
- SPPL3 (signal peptide peptidase like 3)
- HM13 (histocompatibility minor 13)
